TPPP2 (Homo sapiens): relations recorded in curated interaction databases

TPPP2 interacts with BTBD1 (BioGRID) [PMID 33961781]; C11orf71 (BioGRID) [PMID 33961781]; CMTM8 (BioGRID) [PMID 33961781]; CST9L (BioGRID) [PMID 33961781]; ENSA (BioGRID) [PMID 33961781]; MT1M (BioGRID) [PMID 33961781]; MYL6 (BioGRID) [PMID 33961781]; NDP (BioGRID) [PMID 33961781].